Gene set: seizures
Species: Homo sapiens
Database: Harmonizome dataset GeneRIF Biological Term Annotations
Description: Seizures are an intermittent abnormality of the central nervous system due to a sudden, excessive, disorderly discharge of cerebral neurons and characterized clinically by some combination of disturbance of sensation, loss of consciousness, impairment of psychic function, or convulsive movements. The term epilepsy is used to describe chronic, recurrent seizures. (Human Phenotype Ontology, HP_0001250)
Set type: biological term
Association: gene-biological term associations from literature-supported statements describing functions of genes
Measurement: association by literature curation

Genes (133):
ABCB1 ABCC2 ACP2 ADGRV1 ADORA1 ADORA2A AGER ALDH7A1 ANKH APOE APP AQP4 ARX ASPM ATP1A2 ATP5IF1 AUH BDNF C12orf57 C3 CACNA1A CACNA1H CACNA2D2 CASP1 CC2D2A
CDKL5 CHD2 CHRNB2 CLIC4 CLN8 COX20 CPA6 CREB1 CXCL8 CYP1A2 CYP2D6 DEL17Q12 DGKD ELP4 EPM2A FBXO28 FIG4 FLNA FMR1 GABBR1 GABRA4 GABRA6 GABRB1 GABRB3 GABRG2
GAD1 GFAP GIPC3 GLUL GPHN HCN1 HCN2 HLA-B HMGB1 HNRNPU HP HTT IDH1 IFNA1 IL10 IL17A IL17RA IL18 IL1A IL1B IL1RN IL6 IMPA2 INSR IQSEC2
KCND2 KCNH2 KCNH3 KCNQ2 KCNQ3 KCNT1 KPTN LAMB1 LGI1 MBD5 MECP2 MEF2C MIR196B MMP8 MMP9 MPDZ MUSK NHLRC1 OPRM1 PAX6 PCDH19 PLCB1 PNKP PNPO POLG
PPARG PRICKLE1 PRRT2 PSEN1 PTEN PURA S100B SCN1A SCN1B SCN2A SCN3A SCN8A SCN9A SGCE SGK1 SLC12A2 SLC12A5 SLC1A3 SLC25A22 SLC29A1 SLC6A19 SLC6A3 SLC6A8 SYT14 SZT2
TBC1D24 TIMP1 TIMP4 TNF TPP1 TSPEAR UCHL1 VSNL1
